# response to growth hormone

Organism: Sus scrofa
Source: Gene Ontology annotations
Aspect: biological process
Evidence codes: IEA electronic annotation; ISS sequence or structural similarity

Any process that results in a change in state or activity of a cell or an organism (in terms of movement, secretion, enzyme production, gene expression, etc.) as a result of a growth hormone stimulus. Growth hormone is a peptide hormone that binds to the growth hormone receptor and stimulates growth.

Genes annotated directly (2):
- IGFBP5 (insulin like growth factor binding protein 5): involved in, ISS
- TRIM16 (tripartite motif containing 16): involved in, IEA

Further genes annotated to more specific terms (14):
A0A8W4FK06, A1BG, GH1, GHR, JAK1, JAK2, JAK3, LOC100620339, PIK3R1, SOCS2, STAT3, STAT5A, STAT5B, TYK2

Identifier: GO:0060416
Synonyms: response to growth hormone stimulus
Parent terms: is a response to peptide hormone
Child terms with annotated genes: cellular response to growth hormone stimulus (14)
